Organism: Homo sapiens
Source: GenCC gene-disease validity submissions

Genes (1):
- CST3 (cystatin C): strong (autosomal dominant, Labcorp Genetics (formerly Invitae)) PMID:1352269 PMID:2900981; supportive (autosomal dominant, Orphanet) PMID:2541223; limited (autosomal dominant, ClinGen) PMID:1352269 PMID:7482672

Disease: ACys amyloidosis
Identifier: MONDO:0007098
